GOBP_POSITIVE_REGULATION_OF_MESENCHYMAL_CELL_PROLIFERATION
Homo sapiens, MSigDB 2026.2.Hs, GO biological process

positive regulation of mesenchymal cell proliferation

Exact source: GO:0002053

Members (10):
PDGFA, CHRD, LRP5, SOX9, SHH, STAT1, TGFBR2, MYC, TBX1, FGFR2
